Organism: Homo sapiens
Source: miEAA, GO Annotations indirect mature

microRNAs (445):
hsa-let-7a-5p, hsa-let-7b-5p, hsa-let-7c-5p, hsa-let-7d-5p, hsa-let-7e-5p, hsa-let-7f-2-3p, hsa-let-7f-5p, hsa-let-7g-5p, hsa-let-7i-5p, hsa-miR-1-3p, hsa-miR-100-3p, hsa-miR-101-3p, hsa-miR-103a-3p, hsa-miR-106a-5p, hsa-miR-106b-5p, hsa-miR-107, hsa-miR-1180-5p, hsa-miR-1184, hsa-miR-1185-1-3p, hsa-miR-1185-2-3p, hsa-miR-1205, hsa-miR-1225-3p, hsa-miR-1226-3p, hsa-miR-1228-3p, hsa-miR-122b-5p,
hsa-miR-1233-3p, hsa-miR-1237-5p, hsa-miR-124-3p, hsa-miR-1247-3p, hsa-miR-1249-5p, hsa-miR-1250-3p, hsa-miR-1252-3p, hsa-miR-125b-2-3p, hsa-miR-1271-3p, hsa-miR-1273h-5p, hsa-miR-1277-5p, hsa-miR-128-1-5p, hsa-miR-128-2-5p, hsa-miR-1295b-3p, hsa-miR-130a-3p, hsa-miR-130b-3p, hsa-miR-130b-5p, hsa-miR-1321, hsa-miR-1343-3p, hsa-miR-136-3p, hsa-miR-138-2-3p, hsa-miR-142-3p, hsa-miR-144-3p, hsa-miR-1468-3p, hsa-miR-148a-3p,
hsa-miR-148b-3p, hsa-miR-149-3p, hsa-miR-150-5p, hsa-miR-152-3p, hsa-miR-153-5p, hsa-miR-155-5p, hsa-miR-15a-5p, hsa-miR-15b-3p, hsa-miR-15b-5p, hsa-miR-16-5p, hsa-miR-17-3p, hsa-miR-17-5p, hsa-miR-181a-5p, hsa-miR-181b-5p, hsa-miR-181c-5p, hsa-miR-181d-5p, hsa-miR-1827, hsa-miR-185-5p, hsa-miR-186-3p, hsa-miR-18a-5p, hsa-miR-190a-3p, hsa-miR-1913, hsa-miR-1915-3p, hsa-miR-192-3p, hsa-miR-192-5p,
hsa-miR-193b-3p, hsa-miR-195-5p, hsa-miR-197-3p, hsa-miR-1976, hsa-miR-199a-3p, hsa-miR-19a-3p, hsa-miR-19b-3p, hsa-miR-200b-3p, hsa-miR-200c-3p, hsa-miR-202-3p, hsa-miR-206, hsa-miR-20a-3p, hsa-miR-20a-5p, hsa-miR-20b-5p, hsa-miR-210-5p, hsa-miR-2115-3p, hsa-miR-2117, hsa-miR-212-5p, hsa-miR-214-3p, hsa-miR-214-5p, hsa-miR-215-5p, hsa-miR-216b-3p, hsa-miR-22-3p, hsa-miR-24-3p, hsa-miR-26a-1-3p,
hsa-miR-26a-2-3p, hsa-miR-26b-5p, hsa-miR-27a-5p, hsa-miR-2861, hsa-miR-299-5p, hsa-miR-29b-2-5p, hsa-miR-301a-3p, hsa-miR-301b-3p, hsa-miR-302a-3p, hsa-miR-302b-3p, hsa-miR-302c-3p, hsa-miR-302d-3p, hsa-miR-302e, hsa-miR-3065-3p, hsa-miR-30a-5p, hsa-miR-30b-3p, hsa-miR-30b-5p, hsa-miR-30c-1-3p, hsa-miR-30c-2-3p, hsa-miR-30c-5p, hsa-miR-30d-5p, hsa-miR-30e-5p, hsa-miR-3116, hsa-miR-3120-3p, hsa-miR-3124-3p,
hsa-miR-3130-3p, hsa-miR-3143, hsa-miR-3145-5p, hsa-miR-3150a-5p, hsa-miR-3150b-3p, hsa-miR-3150b-5p, hsa-miR-3152-5p, hsa-miR-3154, hsa-miR-3158-5p, hsa-miR-3160-3p, hsa-miR-3163, hsa-miR-3178, hsa-miR-3180-5p, hsa-miR-3185, hsa-miR-3189-3p, hsa-miR-3199, hsa-miR-3200-3p, hsa-miR-324-3p, hsa-miR-330-5p, hsa-miR-331-3p, hsa-miR-335-5p, hsa-miR-33b-3p, hsa-miR-342-3p, hsa-miR-34a-5p, hsa-miR-3529-3p,
hsa-miR-3612, hsa-miR-3619-5p, hsa-miR-3646, hsa-miR-365a-5p, hsa-miR-365b-5p, hsa-miR-3666, hsa-miR-3668, hsa-miR-3689a-3p, hsa-miR-3689b-3p, hsa-miR-3689c, hsa-miR-369-3p, hsa-miR-3690, hsa-miR-3691-3p, hsa-miR-371a-3p, hsa-miR-372-3p, hsa-miR-373-3p, hsa-miR-374a-5p, hsa-miR-374b-5p, hsa-miR-375-3p, hsa-miR-377-3p, hsa-miR-377-5p, hsa-miR-378j, hsa-miR-382-3p, hsa-miR-383-3p, hsa-miR-3919,
hsa-miR-3924, hsa-miR-3927-3p, hsa-miR-3928-3p, hsa-miR-3929, hsa-miR-3941, hsa-miR-3944-5p, hsa-miR-410-3p, hsa-miR-411-5p, hsa-miR-4252, hsa-miR-4254, hsa-miR-4263, hsa-miR-4273, hsa-miR-4279, hsa-miR-4284, hsa-miR-429, hsa-miR-4291, hsa-miR-4292, hsa-miR-4295, hsa-miR-4306, hsa-miR-4307, hsa-miR-4308, hsa-miR-4313, hsa-miR-4320, hsa-miR-4438, hsa-miR-4443,
hsa-miR-4445-3p, hsa-miR-4445-5p, hsa-miR-4457, hsa-miR-4458, hsa-miR-4466, hsa-miR-4468, hsa-miR-4478, hsa-miR-4480, hsa-miR-4482-3p, hsa-miR-4487, hsa-miR-4488, hsa-miR-4500, hsa-miR-4505, hsa-miR-4510, hsa-miR-4530, hsa-miR-4536-3p, hsa-miR-454-3p, hsa-miR-455-3p, hsa-miR-4638-3p, hsa-miR-4641, hsa-miR-4642, hsa-miR-4643, hsa-miR-4644, hsa-miR-4649-3p, hsa-miR-4650-3p,
hsa-miR-466, hsa-miR-4667-3p, hsa-miR-4677-5p, hsa-miR-4684-5p, hsa-miR-4689, hsa-miR-4697-3p, hsa-miR-4697-5p, hsa-miR-4710, hsa-miR-4722-3p, hsa-miR-4722-5p, hsa-miR-4724-5p, hsa-miR-4726-3p, hsa-miR-4728-5p, hsa-miR-4731-5p, hsa-miR-4733-3p, hsa-miR-4739, hsa-miR-4753-3p, hsa-miR-4756-5p, hsa-miR-4763-5p, hsa-miR-4768-3p, hsa-miR-4776-3p, hsa-miR-4784, hsa-miR-4786-5p, hsa-miR-4787-5p, hsa-miR-4789-3p,
hsa-miR-4789-5p, hsa-miR-4793-3p, hsa-miR-4793-5p, hsa-miR-4799-5p, hsa-miR-4802-3p, hsa-miR-483-5p, hsa-miR-485-5p, hsa-miR-495-3p, hsa-miR-498-5p, hsa-miR-5007-5p, hsa-miR-5008-5p, hsa-miR-5011-5p, hsa-miR-508-5p, hsa-miR-5089-5p, hsa-miR-512-3p, hsa-miR-513b-3p, hsa-miR-513b-5p, hsa-miR-515-3p, hsa-miR-5186, hsa-miR-5187-5p, hsa-miR-5188, hsa-miR-5191, hsa-miR-5192, hsa-miR-519a-3p, hsa-miR-519b-3p,
hsa-miR-519c-3p, hsa-miR-519d-3p, hsa-miR-519e-3p, hsa-miR-520a-3p, hsa-miR-520b-3p, hsa-miR-520c-3p, hsa-miR-520d-3p, hsa-miR-520e-3p, hsa-miR-520g-3p, hsa-miR-520h, hsa-miR-526b-3p, hsa-miR-543, hsa-miR-544a, hsa-miR-545-5p, hsa-miR-548ae-3p, hsa-miR-548ah-3p, hsa-miR-548aj-3p, hsa-miR-548aj-5p, hsa-miR-548al, hsa-miR-548am-3p, hsa-miR-548aq-3p, hsa-miR-548at-5p, hsa-miR-548av-5p, hsa-miR-548aw, hsa-miR-548f-5p,
hsa-miR-548g-5p, hsa-miR-548j-3p, hsa-miR-548k, hsa-miR-548n, hsa-miR-548q, hsa-miR-548x-3p, hsa-miR-548x-5p, hsa-miR-550a-3-5p, hsa-miR-550a-5p, hsa-miR-551a, hsa-miR-551b-3p, hsa-miR-551b-5p, hsa-miR-552-3p, hsa-miR-5571-5p, hsa-miR-5579-3p, hsa-miR-558, hsa-miR-5582-5p, hsa-miR-5588-3p, hsa-miR-5589-5p, hsa-miR-561-3p, hsa-miR-567, hsa-miR-5684, hsa-miR-5688, hsa-miR-5689, hsa-miR-5690,
hsa-miR-5692b, hsa-miR-5692c, hsa-miR-576-5p, hsa-miR-5787, hsa-miR-590-3p, hsa-miR-600, hsa-miR-6072, hsa-miR-6086, hsa-miR-6089, hsa-miR-6127, hsa-miR-6129, hsa-miR-613, hsa-miR-6130, hsa-miR-6133, hsa-miR-618, hsa-miR-619-5p, hsa-miR-634, hsa-miR-642b-5p, hsa-miR-647, hsa-miR-6499-3p, hsa-miR-6499-5p, hsa-miR-650, hsa-miR-6506-5p, hsa-miR-6511b-5p, hsa-miR-6514-3p,
hsa-miR-6516-5p, hsa-miR-659-3p, hsa-miR-660-3p, hsa-miR-661, hsa-miR-665, hsa-miR-670-5p, hsa-miR-6727-3p, hsa-miR-6728-5p, hsa-miR-6731-3p, hsa-miR-6731-5p, hsa-miR-6736-3p, hsa-miR-6739-3p, hsa-miR-6742-3p, hsa-miR-6746-5p, hsa-miR-6747-3p, hsa-miR-675-5p, hsa-miR-6752-3p, hsa-miR-6757-5p, hsa-miR-6758-5p, hsa-miR-6764-5p, hsa-miR-6767-3p, hsa-miR-6769a-3p, hsa-miR-6770-5p, hsa-miR-6771-5p, hsa-miR-6778-3p,
hsa-miR-6779-5p, hsa-miR-6780a-5p, hsa-miR-6781-5p, hsa-miR-6783-3p, hsa-miR-6785-5p, hsa-miR-6787-3p, hsa-miR-6788-5p, hsa-miR-6791-5p, hsa-miR-6793-3p, hsa-miR-6797-5p, hsa-miR-6801-3p, hsa-miR-6804-5p, hsa-miR-6807-5p, hsa-miR-6808-5p, hsa-miR-6809-3p, hsa-miR-6810-3p, hsa-miR-6811-3p, hsa-miR-6811-5p, hsa-miR-6813-3p, hsa-miR-6814-5p, hsa-miR-6831-5p, hsa-miR-6836-3p, hsa-miR-6839-5p, hsa-miR-6840-3p, hsa-miR-6842-3p,
hsa-miR-6846-5p, hsa-miR-6847-3p, hsa-miR-6848-5p, hsa-miR-6852-5p, hsa-miR-6856-5p, hsa-miR-6858-5p, hsa-miR-6865-3p, hsa-miR-6869-5p, hsa-miR-6871-5p, hsa-miR-6878-5p, hsa-miR-6883-5p, hsa-miR-6884-5p, hsa-miR-6891-3p, hsa-miR-6893-5p, hsa-miR-6894-3p, hsa-miR-7108-3p, hsa-miR-7114-3p, hsa-miR-7151-3p, hsa-miR-7156-5p, hsa-miR-7160-3p, hsa-miR-7160-5p, hsa-miR-7515, hsa-miR-759, hsa-miR-761, hsa-miR-7847-3p,
hsa-miR-7855-5p, hsa-miR-7977, hsa-miR-802, hsa-miR-8052, hsa-miR-8054, hsa-miR-8064, hsa-miR-8066, hsa-miR-8084, hsa-miR-8085, hsa-miR-8485, hsa-miR-887-5p, hsa-miR-890, hsa-miR-9-5p, hsa-miR-922, hsa-miR-92a-3p, hsa-miR-93-5p, hsa-miR-939-3p, hsa-miR-940, hsa-miR-942-3p, hsa-miR-98-5p

microRNA set: vesicle docking (GO:0048278)
